Organism: Homo sapiens
Source: Enrichr library Rare Diseases AutoRIF Gene Lists
Set type: genes associated with a disease
Resource: https://amp.pharm.mssm.edu/geneshot/

Genes (12):
ITCH, STH, MAK, CAD, BAD, MARS1, BIK, RHO, POR, DPT, MAL, TNF

Gene set: Tungiasis
